Organism: Mus musculus
Source: DIANA-TarBase v9

Targets supported by HITS-CLIP (1):
Ywhae

microRNA: mmu-miR-6954-3p
